regulation of GTPase activity
Nakaseomyces glabratus CBS 138, Gene Ontology annotations

Any process that modulates the rate of GTP hydrolysis by a GTPase.

Identifier: GO:0043087
Parent terms: is a regulation of hydrolase activity
Child terms with annotated genes: positive regulation of GTPase activity (2)
Aspect: biological process
Evidence codes: IEA electronic annotation

Genes annotated directly: acts upstream of or within, IEA (5):
CAGL0H00891g, CAGL0I02772g, CAGL0I07909g, CAGL0J10428g, CAGL0M09999g

Further genes annotated to more specific terms (2):
- CAGL0M02079g
- CAGL0K12452g
